# mitotic sister chromatid segregation (GO:0000070)

Organism: Caenorhabditis elegans
Source: WormEnrichr library GO Biological Process 2018
Set type: genes annotated to a Gene Ontology biological process

Genes (47):
- capg-1 (Condensin complex subunit capg-1)
- capg-2 (CAP-G condensin subunit)
- cdl-1 (Histone RNA hairpin-binding protein)
- cls-2 (Protein CLASP-2;TOG domain-containing protein)
- cpar-1 (Histone H3-like centromeric protein cpar-1)
- csc-1 (Chromosome segregation and cytokinesis defective protein 1)
- csr-1 (Piwi domain-containing protein)
- ctf-8 (Ctf8)
- cyb-3 (G2/mitotic-specific cyclin-B3)
- dpy-26 (Condensin complex subunit dpy-26)
- dpy-28 (Condensin complex subunit 1)
- evl-14 (Cnd1 domain-containing protein)
- F40F4.7 (N-terminal methionine N(alpha)-acetyltransferase NatE)
- F54E7.9 (N-terminal methionine N(alpha)-acetyltransferase NatE)
- hcp-1 (HoloCentric chromosome binding Protein)
- hcp-2 (HoloCentric chromosome binding Protein)
- hcp-3 (Histone H3-like centromeric protein hcp-3)
- hcp-4 (HoloCentric chromosome binding Protein)
- hcp-6 (Condensin-2 complex subunit hcp-6)
- him-1 (Structural maintenance of chromosomes protein 1)
- him-10 (Kinetochore protein Nuf2 homolog)
- hira-1 (Protein HIRA;Protein HIRA-like C-terminal domain-containing protein)
- icp-1 (Inner centromere protein ARK-binding domain-containing protein)
- ify-1 (Securin-like protein)
- kle-2 (Condensin-2 complex subunit kle-2)
- knl-3 (Kinetochore NuLl)
- lin-5 (Spindle apparatus protein lin-5)
- lpin-1 (LNS2/PITP domain-containing protein)
- mel-28 (Protein mel-28)
- mix-1 (Mitotic chromosome and X-chromosome-associated protein mix-1)
- ndc-80 (Kinetochore protein ndc-80)
- rcq-5 (ATP-dependent DNA helicase)
- rod-1 (Kinetochore-associated protein rod-1)
- scc-2 (Nipped-B-like protein scc-2)
- scc-3 (Cohesin subunit scc-3)
- sdc-3 (Zinc finger protein sdc-3)
- sep-1 (Separin homolog sep-1)
- set-26 (Histone-lysine N-methyltransferase set-26)
- set-9 (Histone-lysine N-methyltransferase set-9)
- smc-4 (Structural maintenance of chromosomes protein 4)
- smo-1 (Small ubiquitin-related modifier)
- spdl-1 (Spindly-like protein spdl-1)
- tac-1 (Transforming acid coiled-coil-containing protein 1)
- tbg-1 (Tubulin gamma chain)
- tim-1 (Protein timeless homolog)
- tofu-6 (Embryonic developmental protein tofu-6)
- top-2 (DNA topoisomerase 2 top-2)
